Organism: Homo sapiens
Source: Enrichr library BioPlex 2017
Set type: proteins that physically interact with the named protein or belong to its complex
Resource: http://bioplex.hms.harvard.edu/

Genes (16):
- SRFBP1 (serum response factor binding protein 1)
- NOP14 (NOP14 nucleolar protein)
- RBM19 (RNA binding motif protein 19)
- DHPS (deoxyhypusine synthase)
- SLX9 (SLX9 ribosome biogenesis factor)
- RPL26L1 (ribosomal protein L26 like 1)
- TSR1 (TSR1 ribosome maturation factor)
- DHX36 (DEAH-box helicase 36)
- PARN (poly(A)-specific ribonuclease)
- RPS3 (ribosomal protein S3)
- RRP12 (ribosomal RNA processing 12 homolog)
- NOP9 (NOP9 nucleolar protein)
- LTV1 (LTV1 ribosome biogenesis factor)
- DDX10 (DEAD-box helicase 10)
- NOB1 (NIN1 (RPN12) binding protein 1 homolog)
- NOC4L (nucleolar complex associated 4 homolog)

Gene list: BYSL
